Organism: Schizosaccharomyces pombe
Source: Gene Ontology annotations
Aspect: cellular component
Evidence codes: IBA biological aspect of ancestor; IPI physical interaction

Genes annotated directly (3):
- SPOM_SPAC18B11.11 (GTPase-activating protein): part of, IBA
- tsc2 (Rheb GAP, tuberin Tsc2): part of, IPI PMID:12136010; IPI with tsc1 PMID:12136010; IBA
- tsc1 (Rheb GAP, hamartin Tsc1): part of, IPI PMID:12136010; IPI with tsc2 PMID:12136010; IBA

GO term: TSC1-TSC2 complex
A protein complex consisting of at least tumerin and hamartin; its formation may regulate hamartin homomultimer formation. The complex acts as a GTPase activating protein (GAP) for the small GTPase (Rheb), and inhibits the TOR signaling pathway.
Identifier: GO:0033596
Synonyms: tuberin-hamartin complex; tuberous sclerosis complex
Parent terms: is a protein-containing complex; part of cytosol
